Relations of Homo sapiens FBXW11 in curated interaction databases, through Pathway Commons

FBXW11 interacts with AARS2 (BioGRID) [PMID 25515538]; AATF (BioGRID) [PMID 25515538, 25900982]; AATK (IntAct/BioGRID) [PMID 35384245]; ABRA (BioGRID) [PMID 33961781]; ACAP3 (BioGRID) [PMID 33961781]; ACBD5 (BioGRID) [PMID 25332235, 25515538]; ADAR (BioGRID) [PMID 25515538]; AEBP2 (BioGRID) [PMID 25332235, 25515538]; AFG2A (BioGRID) [PMID 25515538]; AFG2B (BioGRID) [PMID 25515538]; AGTR1 (IntAct/BioGRID) [PMID 28298427]; AHCYL1 (BioGRID) [PMID 33961781]; AHCYL2 (IntAct/BioGRID) [PMID 28514442, 33961781]; AKAP13 (BioGRID) [PMID 25515538]; AKAP8 (BioGRID) [PMID 25515538]; AKAP8L (BioGRID) [PMID 25515538]; AMBRA1 (BioGRID) [PMID 25515538]; AMER1 (IntAct/BioGRID) [PMID 17510365, 22215675, 25332235, 25515538, 25900982, 28514442 and 1 more]; ANKHD1 (HPRD) [PMID 14743216]; APBA2 (IntAct/BioGRID) [PMID 28514442, 33961781]; APC (IntAct/BioGRID) [PMID 25515538, 25900982, 28514442, 33961781]; APP (BioGRID) [PMID 25515538]; ARIH1 (IntAct/BioGRID) [PMID 19615732, 25332235, 25515538, 27565346, 28514442, 33961781 and 1 more]; ARMC6 (BioGRID) [PMID 25515538]; ATF1 (BioGRID) [PMID 25515538].
FBXW11 interacts with ATF4 (BioGRID) [PMID 20724472, 22017875, 25332235, 25515538]; ATG4B (BioGRID) [PMID 19615732]; ATP5F1B (BioGRID) [PMID 25515538]; AUP1 (BioGRID) [PMID 25515538]; AXIN1 (IntAct/BioGRID) [PMID 22682247, 25332235, 25900982]; AXIN2 (BioGRID) [PMID 25332235]; BAG3 (BioGRID) [PMID 25515538]; BAG4 (BioGRID) [PMID 25515538]; BAG5 (BioGRID) [PMID 25515538]; BCL2L11 (IntAct/BioGRID) [PMID 19150432, 25332235, 26186194, 28514442, 33961781]; BCOR (BioGRID) [PMID 25515538]; BHLHE40 (BioGRID) [PMID 25202122, 25515538, 33961781]; BHLHE41 (BioGRID) [PMID 23555304]; BOP1 (BioGRID) [PMID 25332235]; BORA (BioGRID) [PMID 25332235, 25515538]; BTG1 (BioGRID) [PMID 22975506]; BTG2 (BioGRID) [PMID 22975506]; BTRC (IntAct/DIP/BioGRID/HPRD) [PMID 10644755, 18354482, 19615732, 25900982, 28514442, 29150431 and 3 more]; C1orf210 (BioGRID) [PMID 33961781]; C9orf78 (BioGRID) [PMID 35241646]; CACHD1 (BioGRID) [PMID 25332235, 25515538, 33961781]; CALML5 (BioGRID) [PMID 16934469]; CASP3 (BioGRID) [PMID 17217622]; CASP7 (BioGRID) [PMID 25515538, 33961781]; CBARP (BioGRID) [PMID 25332235].
FBXW11 interacts with CCNF (BioGRID) [PMID 33729478]; CCT6A (BioGRID) [PMID 25515538]; CCT8 (BioGRID) [PMID 25515538]; CD6 (BioGRID) [PMID 33961781]; CDC25A (IntAct/BioGRID/HPRD) [PMID 14603323, 14681206, 15798217, 16338364, 22017875, 25332235 and 10 more]; CDC25B (IntAct/BioGRID) [PMID 19615732, 21807946, 22017875, 25332235, 25515538, 25900982 and 8 more]; CDC34 (BioGRID) [PMID 20347421, 24912152, 25332235, 25515538, 25900982, 33961781]; CDK5 (BioGRID) [PMID 25515538]; CDK5RAP2 (DIP) [PMID 25503564]; CENPW (BioGRID) [PMID 29863914]; CEP68 (IntAct/DIP) [PMID 25503564]; CHAF1B (BioGRID) [PMID 25515538]; CHD1 (BioGRID) [PMID 25332235]; CHD8 (BioGRID) [PMID 25515538, 35831314]; CHUK (HPRD) [PMID 14743216]; CLPP (BioGRID) [PMID 25900982]; CLPX (IntAct/BioGRID) [PMID 19615732, 25332235, 25515538, 25900982]; CLSPN (BioGRID) [PMID 16885022, 18662541, 19270156, 22017875, 25332235, 25515538]; CLTC (BioGRID) [PMID 25332235, 25515538, 25900982]; CNOT1 (BioGRID) [PMID 25332235, 25900982]; CNOT11 (IntAct/BioGRID) [PMID 28514442, 33961781]; CNOT7 (BioGRID) [PMID 25332235]; COBL (IntAct/BioGRID) [PMID 28514442, 33961781]; COPS5 (IntAct/BioGRID) [PMID 21145461]; COPS6 (IntAct) [PMID 21145461].
FBXW11 interacts with COPS7A (BioGRID) [PMID 25332235]; CREB3L3 (BioGRID) [PMID 33961781]; CRY2 (BioGRID) [PMID 25515538]; CSF1R (IntAct/BioGRID) [PMID 35384245]; CSNK1E (BioGRID) [PMID 23555304]; CSTF2T (BioGRID) [PMID 25900982]; CTBP2 (BioGRID) [PMID 30585266]; CTNNA1 (BioGRID) [PMID 25332235, 25900982]; CTNNA2 (BioGRID) [PMID 25900982]; CTNNB1 (IntAct/BioGRID) [PMID 10321728, 16085715, 17510365, 22017875, 22682247, 24500709 and 5 more]; CUL1 (IntAct/DIP/BioGRID/HPRD) [PMID 10230406, 10321728, 10644755, 14603323, 14743216, 18354482 and 14 more]; CUL4A (BioGRID) [PMID 30945288]; CUL4B (BioGRID) [PMID 30945288]; DAP3 (BioGRID) [PMID 25332235, 25900982]; DAPK1 (IntAct/BioGRID) [PMID 29513927]; DCAF7 (BioGRID) [PMID 25515538]; DCAF8 (BioGRID) [PMID 25515538]; DDX3X (BioGRID) [PMID 25515538]; DENND4C (BioGRID) [PMID 25332235, 25515538]; DEPTOR (BioGRID) [PMID 22017875, 22017876, 22017877, 25332235]; DHX9 (BioGRID) [PMID 25332235]; DKC1 (BioGRID) [PMID 25515538]; DLD (IntAct/BioGRID) [PMID 26186194, 28514442, 33961781]; DNAJB14 (BioGRID) [PMID 25515538]; DNAJB4 (BioGRID) [PMID 25515538].
FBXW11 interacts with DNAJB5 (IntAct/BioGRID) [PMID 28514442, 33961781]; DNAJC7 (BioGRID) [PMID 25515538]; DOCK1 (BioGRID) [PMID 25332235, 25515538]; DOCK7 (BioGRID) [PMID 25515538]; DUSP11 (BioGRID) [PMID 25515538]; DYNC1H1 (BioGRID) [PMID 25515538]; DYNC2I1 (BioGRID) [PMID 25515538]; EED (IntAct/BioGRID) [PMID 28514442, 33961781]; EEF2K (IntAct/BioGRID) [PMID 22669845, 23455922, 23640883, 25332235, 25515538, 25609649 and 1 more]; EGFLAM (BioGRID) [PMID 33961781]; EIF3D (BioGRID) [PMID 25515538]; EIF4B (BioGRID) [PMID 25900982]; EIF4E2 (BioGRID) [PMID 25515538]; EIF4ENIF1 (BioGRID) [PMID 25515538]; ELAVL1 (BioGRID) [PMID 25515538]; ELAVL4 (IntAct/BioGRID) [PMID 28514442, 33961781]; ELMO2 (BioGRID) [PMID 25332235]; EML4 (BioGRID) [PMID 25515538]; EML5 (BioGRID) [PMID 25332235, 25515538]; EPRS1 (BioGRID) [PMID 25515538]; ERCC6L (BioGRID) [PMID 25515538]; EZH2 (BioGRID) [PMID 25332235, 25515538, 33961781]; FAF1 (IntAct/BioGRID) [PMID 18775313, 22730322]; FAM120A (BioGRID) [PMID 25515538, 25900982]; FAM193B (BioGRID) [PMID 25515538].
FBXW11 interacts with FAM219A (IntAct/BioGRID) [PMID 26186194, 28514442, 33961781]; FAM83H (BioGRID) [PMID 25515538]; FANCM (BioGRID) [PMID 19270156, 22017875]; FBXO5 (BioGRID) [PMID 12791267, 22017875, 25332235]; FKBP4 (BioGRID) [PMID 25515538]; FLCN (BioGRID) [PMID 25332235, 25515538]; FLII (BioGRID) [PMID 25515538]; FLNA (BioGRID) [PMID 25900982]; FLNC (BioGRID) [PMID 25515538, 25900982]; FLT4 (IntAct/BioGRID) [PMID 35384245]; FNIP1 (BioGRID) [PMID 25332235, 25515538]; FOXC1 (BioGRID) [PMID 25515538]; FOXG1 (BioGRID) [PMID 25515538]; FOXN2 (IntAct/BioGRID) [PMID 25332235, 25609649, 28514442, 33961781]; FOXN3 (IntAct/BioGRID) [PMID 28514442, 33961781]; FUS (BioGRID) [PMID 25515538]; GADD45GIP1 (BioGRID) [PMID 25332235, 25900982]; GALK1 (BioGRID) [PMID 25515538]; GARRE1 (BioGRID) [PMID 25515538]; GBF1 (BioGRID) [PMID 25332235, 25515538, 25900982]; GDAP2 (BioGRID) [PMID 25515538]; GEMIN5 (BioGRID) [PMID 25515538]; GGNBP2 (BioGRID) [PMID 25515538, 25900982]; GHR (BioGRID) [PMID 24280222]; GLI2 (HPRD) [PMID 16651270].
FBXW11 interacts with GLI3 (BioGRID) [PMID 25515538]; GPR161 (IntAct/BioGRID) [PMID 28514442, 33961781]; GPT2 (BioGRID) [PMID 33961781]; GSK3B (BioGRID) [PMID 23555304]; GTF2I (BioGRID) [PMID 25515538]; GTF2IRD1 (BioGRID) [PMID 25515538, 33961781]; HBP1 (BioGRID) [PMID 25332235]; HCFC1 (BioGRID) [PMID 25332235]; HECTD1 (BioGRID) [PMID 25515538]; HELZ (BioGRID) [PMID 25515538]; HERC3 (BioGRID) [PMID 25515538]; HIVEP1 (IntAct/BioGRID) [PMID 19615732, 25332235, 28514442, 33961781]; HIVEP2 (IntAct/BioGRID) [PMID 19615732, 25332235, 25515538, 28514442, 33961781]; HJURP (BioGRID) [PMID 25515538]; HLTF (BioGRID) [PMID 25515538]; HNRNPA0 (BioGRID) [PMID 25515538, 25900982]; HNRNPA1 (BioGRID) [PMID 25900982]; HNRNPA2B1 (BioGRID) [PMID 25515538, 25900982]; HNRNPA3 (BioGRID) [PMID 25515538, 25900982]; HNRNPAB (BioGRID) [PMID 25900982]; HNRNPC (IntAct/BioGRID) [PMID 28514442]; HNRNPD (BioGRID) [PMID 25515538, 25900982]; HNRNPDL (BioGRID) [PMID 25515538, 25900982]; HNRNPF (BioGRID) [PMID 25515538]; HNRNPH1 (BioGRID) [PMID 25900982].
FBXW11 interacts with HNRNPH2 (BioGRID) [PMID 25900982]; HNRNPH3 (BioGRID) [PMID 25515538, 25900982]; HNRNPL (BioGRID) [PMID 28611215]; HNRNPR (BioGRID) [PMID 25900982]; HNRNPU (IntAct/BioGRID) [PMID 25332235, 25515538, 25900982, 28514442, 33961781]; HNRNPUL1 (BioGRID) [PMID 25515538]; HNRNPUL2 (IntAct/BioGRID) [PMID 25900982, 28514442, 33961781]; HSP90AA1 (BioGRID) [PMID 22939624]; HSP90AB1 (IntAct) [PMID 22939624]; HUWE1 (BioGRID) [PMID 25515538]; IFI16 (BioGRID) [PMID 25693804]; IFNAR1 (IntAct/BioGRID/HPRD) [PMID 14532120, 15337770, 18056411, 33961781]; IFNLR1 (BioGRID) [PMID 33961781]; IFT140 (BioGRID) [PMID 25515538]; IKBKB (BioGRID/HPRD) [PMID 14743216, 35831314]; IKBKE (HPRD) [PMID 14743216]; IKBKG (HPRD) [PMID 14743216]; IL17RD (IntAct/BioGRID) [PMID 28514442, 33961781]; ILF3 (BioGRID) [PMID 25332235, 25515538]; INAVA (IntAct/BioGRID) [PMID 29420262]; INKA1 (BioGRID) [PMID 33961781]; IQGAP2 (BioGRID/HPRD) [PMID 14743216, 35831314]; IRAK1 (BioGRID) [PMID 22851693]; IRS1 (BioGRID) [PMID 30240640]; IRS2 (BioGRID) [PMID 25900982].
FBXW11 interacts with ISY1 (IntAct/BioGRID) [PMID 28514442, 33961781]; ISYNA1 (BioGRID) [PMID 25515538]; JTB (BIND) [PMID 15070733]; KDM5B (BioGRID) [PMID 25332235]; KDR (IntAct/BioGRID) [PMID 21900206, 22711876]; KEAP1 (BioGRID) [PMID 25332235]; KHDRBS1 (BioGRID) [PMID 25515538]; KHDRBS2 (IntAct/BioGRID) [PMID 17643375, 28514442, 33961781]; KHDRBS3 (BioGRID) [PMID 25515538]; KIF20A (BioGRID) [PMID 25515538, 33961781]; KNL1 (BioGRID) [PMID 25515538]; KPNA1 (BioGRID) [PMID 33961781]; KPNA2 (BioGRID/HPRD) [PMID 14743216, 25900982, 35831314]; LARS2 (BioGRID) [PMID 25515538]; LLGL1 (BioGRID) [PMID 25515538]; LONP2 (BioGRID) [PMID 25515538]; LPAR6 (HPRD) [PMID 14743216]; LPIN1 (BioGRID) [PMID 25332235, 25515538, 28483528]; LPIN2 (BioGRID) [PMID 25332235, 25515538, 33961781]; LRCH2 (BioGRID) [PMID 25515538]; LRCH4 (BioGRID) [PMID 25332235]; LRPPRC (BioGRID/HPRD) [PMID 14743216, 25515538, 35831314]; LSP1 (IntAct/BioGRID) [PMID 28514442, 33961781]; LZTS2 (BioGRID) [PMID 29395067]; MAP1B (BioGRID) [PMID 25515538, 25900982].
FBXW11 interacts with MAP1LC3A (IntAct) [PMID 20562859]; MAP1LC3B (IntAct) [PMID 20562859]; MAP1S (BioGRID) [PMID 25332235, 25515538, 25900982, 33961781]; MAP3K5 (BioGRID) [PMID 30031111, 33640602]; MAP3K6 (BioGRID) [PMID 30031111]; MAP3K7 (BioGRID) [PMID 33962073]; MAPK8IP2 (BioGRID) [PMID 25515538]; MARCKS (BioGRID) [PMID 25515538]; MAST2 (BioGRID) [PMID 25332235, 25515538]; MAST3 (BioGRID) [PMID 25332235]; MATR3 (BioGRID) [PMID 25515538]; MAX (IntAct/BioGRID) [PMID 25332235, 27705803]; MCC (HPRD) [PMID 14743216]; MCL1 (BioGRID) [PMID 17387146]; MCM4 (BioGRID) [PMID 25515538]; MCPH1 (BioGRID) [PMID 29150431]; MDM2 (IntAct/BioGRID) [PMID 20708156]; MERTK (BioGRID) [PMID 36736316]; MITF (BioGRID) [PMID 36608670]; MLF2 (BioGRID) [PMID 25515538]; MOV10 (IntAct/BioGRID) [PMID 25515538, 28514442]; MRE11 (BioGRID) [PMID 25515538]; MRPL13 (BioGRID) [PMID 25900982]; MRPL19 (BioGRID) [PMID 25900982]; MRPL23 (BioGRID) [PMID 25900982].
FBXW11 interacts with MRPL30 (BioGRID) [PMID 33961781]; MRPL4 (BioGRID) [PMID 25900982]; MRPL49 (BioGRID) [PMID 25900982]; MRPL57 (IntAct/BioGRID) [PMID 28514442, 33961781]; MRPS18A (IntAct/BioGRID) [PMID 25900982, 28514442, 33961781]; MRPS22 (BioGRID) [PMID 25900982]; MRPS23 (BioGRID) [PMID 25900982]; MRPS27 (BioGRID) [PMID 25900982]; MRPS28 (BioGRID) [PMID 25900982]; MRPS34 (BioGRID) [PMID 25900982]; MRPS9 (BioGRID) [PMID 25900982]; MTERF3 (IntAct/BioGRID) [PMID 25515538, 28514442, 33961781]; MTIF2 (HPRD) [PMID 14743216]; MTMR1 (BioGRID) [PMID 25515538]; MTSS1 (BioGRID) [PMID 25332235]; MTSS2 (BioGRID) [PMID 25332235]; MTX2 (HPRD) [PMID 14743216]; MXI1 (BioGRID) [PMID 25515538, 29507620]; MYCBP (BioGRID) [PMID 25900982]; MYO10 (IntAct/BioGRID) [PMID 19615732, 25900982]; MZT2B (IntAct/BioGRID) [PMID 28514442, 33961781]; NACA (BioGRID) [PMID 25515538]; NAMPT (BioGRID) [PMID 25515538]; NAT10 (BioGRID) [PMID 25900982]; NAV1 (BioGRID) [PMID 25515538].
FBXW11 interacts with NCKAP5L (BioGRID) [PMID 25332235]; NEDD8 (IntAct/BioGRID) [PMID 21145461, 25332235, 25900982]; NFE2L1 (BioGRID) [PMID 25515538]; NFE2L2 (IntAct/BioGRID) [PMID 25332235, 25515538, 32911434]; NFKB1 (IntAct/BioGRID/HPRD) [PMID 12482991, 14743216, 22017875, 25332235, 25515538, 28514442 and 2 more]; NFKB2 (BioGRID/HPRD) [PMID 14743216, 22017875, 25332235, 25515538, 25900982, 28004927 and 1 more]; NFKBIA (IntAct/DIP/BioGRID/HPRD) [PMID 10066435, 10230406, 10644755, 11490016, 12165731, 14743216 and 8 more]; NFKBIB (IntAct/DIP/BioGRID/HPRD) [PMID 14743216, 25241761]; NFKBIE (IntAct/DIP) [PMID 14743216]; NGDN (BioGRID) [PMID 33961781]; NGRN (IntAct/BioGRID) [PMID 28514442]; NOL10 (BioGRID) [PMID 33961781]; NOL11 (BioGRID) [PMID 25515538]; NOP9 (IntAct/BioGRID) [PMID 28514442]; NRDC (IntAct/BioGRID) [PMID 19615732, 25332235]; NUAK1 (IntAct/BioGRID) [PMID 24785407, 28514442, 32707033, 33961781]; NUAK2 (IntAct/BioGRID) [PMID 24785407, 28514442, 33961781]; NUDC (IntAct/BioGRID) [PMID 19615732, 25332235, 25900982, 28514442, 33961781]; NUP153 (BioGRID) [PMID 25515538]; NUP50 (BioGRID) [PMID 25515538]; OGT (IntAct/BioGRID) [PMID 19615732, 25332235, 25900982]; PABPC1 (BioGRID) [PMID 25515538]; PABPC4 (BioGRID) [PMID 25332235]; PALLD (BioGRID) [PMID 33961781]; PCDH10 (BioGRID) [PMID 33961781].
FBXW11 interacts with PCNT (DIP) [PMID 25503564]; PDCD2 (HPRD) [PMID 14743216]; PDCD4 (IntAct/BioGRID) [PMID 19615732, 22669845, 24500709, 25332235, 25515538, 25900982 and 1 more]; PDCL3 (BioGRID) [PMID 25515538]; PDGFRA (IntAct/BioGRID) [PMID 35384245]; PER1 (BioGRID) [PMID 15917222, 25515538]; PER2 (BioGRID) [PMID 25515538, 33961781]; PEX1 (BioGRID) [PMID 25515538]; PFAS (BioGRID) [PMID 25515538]; PFDN4 (BioGRID) [PMID 25332235, 25515538]; PFDN5 (BioGRID) [PMID 25332235]; PHTF2 (BioGRID) [PMID 33961781]; PIGX (BioGRID) [PMID 25515538]; PIK3C2A (BioGRID) [PMID 25515538]; PLCH1 (BioGRID) [PMID 25515538]; PLEKHA4 (BioGRID) [PMID 31091453]; PLEKHG5 (IntAct/BioGRID) [PMID 28514442, 33961781]; PLEKHH2 (BioGRID) [PMID 25900982]; PLK4 (BioGRID) [PMID 24613305]; POLE (BioGRID) [PMID 25515538]; POLR1A (BioGRID) [PMID 25515538, 35831314]; POLR1B (HPRD) [PMID 14743216]; POLR1D (HPRD) [PMID 14743216]; POLR1E (HPRD) [PMID 14743216]; POLR1F (BioGRID) [PMID 25900982].
FBXW11 interacts with POLR1G (BioGRID/HPRD) [PMID 14743216, 35831314]; POLR2H (BioGRID/HPRD) [PMID 14743216, 35831314]; POLR2L (HPRD) [PMID 14743216]; PPAT (BioGRID) [PMID 25515538]; PPM1A (BioGRID) [PMID 25900982]; PPP1CC (BioGRID) [PMID 23555304]; PPP1R15B (IntAct/BioGRID) [PMID 25332235, 25900982, 26091241, 28514442]; PPP2R1B (BioGRID) [PMID 23555304]; PPP2R5E (BioGRID) [PMID 23555304]; PPP6C (HPRD) [PMID 14743216]; PPP6R1 (HPRD) [PMID 14743216]; PRICKLE3 (IntAct/BioGRID) [PMID 28514442, 33961781]; PRKACA (BioGRID) [PMID 23555304]; PRKN (BioGRID) [PMID 35256949, 35509820]; PRLR (BioGRID) [PMID 15082796]; PRMT8 (IntAct/BioGRID) [PMID 26186194, 28514442, 33961781]; PRPF39 (BioGRID) [PMID 25515538]; PRPSAP1 (BioGRID) [PMID 25515538]; PRRC2A (IntAct/BioGRID) [PMID 25515538, 28514442]; PSMC4 (BioGRID) [PMID 25515538]; PTCD1 (IntAct/BioGRID) [PMID 25515538, 28514442, 33961781]; PTCD3 (BioGRID) [PMID 25332235]; PTEN (BioGRID) [PMID 31685992]; PTPN13 (BioGRID) [PMID 25515538]; PUM1 (BioGRID) [PMID 25515538].
FBXW11 interacts with PUS1 (BioGRID) [PMID 25900982]; PYHIN1 (BioGRID) [PMID 28077445]; QKI (IntAct/BioGRID) [PMID 28514442, 33961781]; RAB7A (BioGRID) [PMID 34432599]; RAE1 (BioGRID) [PMID 25515538]; RALY (IntAct/BioGRID) [PMID 28514442]; RANBP2 (BioGRID) [PMID 25515538]; RAP1GAP (BioGRID) [PMID 25329897]; RAPGEF1 (BioGRID) [PMID 33961781]; RAPGEF2 (BioGRID) [PMID 25332235, 25515538]; RASAL2 (HPRD) [PMID 14743216]; RASSF1 (BioGRID) [PMID 25332235, 25900982]; RASSF3 (BioGRID) [PMID 25332235, 26091241, 33961781]; RBM10 (BioGRID) [PMID 25515538]; RBM19 (BioGRID) [PMID 25515538, 25900982, 33961781]; RBM5 (BioGRID) [PMID 25515538, 33961781]; RBMX (BioGRID) [PMID 25515538]; RBMXL1 (IntAct/BioGRID) [PMID 28514442, 33961781]; RBX1 (BioGRID) [PMID 10230406, 29435596, 33504946, 35831314]; RCAN1 (BioGRID) [PMID 18575781]; REL (BioGRID/HPRD) [PMID 14743216, 35831314]; RELA (IntAct/BioGRID/HPRD) [PMID 14743216, 25332235, 25900982, 28514442, 33961781, 35831314]; REST (IntAct/DIP/BioGRID) [PMID 18354482, 18354483, 22017875, 24500709, 25332235, 25515538 and 1 more]; RIGI (BioGRID) [PMID 32513696]; RIPK4 (IntAct/BioGRID) [PMID 26972000, 29435596, 32707033, 33961781, 35914814].
FBXW11 interacts with RNASEH2A (BioGRID) [PMID 25515538]; RNF115 (BioGRID) [PMID 25515538]; RPAP3 (BioGRID) [PMID 25515538]; RPL5 (BioGRID) [PMID 25900982]; RPP14 (HPRD) [PMID 14743216]; RPRM (IntAct/BioGRID) [PMID 17353931]; RPS10 (BioGRID) [PMID 25900982]; RPS27A (HPRD) [PMID 16651270]; RPS28 (BioGRID) [PMID 25900982]; RPSA (BioGRID) [PMID 25900982]; RPUSD3 (BioGRID) [PMID 25515538]; RTCB (BioGRID) [PMID 25515538]; RUNDC3A (BioGRID) [PMID 25332235]; SBF1 (BioGRID) [PMID 25515538]; SBF2 (BioGRID) [PMID 25515538]; SF3B1 (BioGRID) [PMID 25515538]; SF3B2 (BioGRID) [PMID 25515538]; SH3BP5L (IntAct/BioGRID) [PMID 28514442, 33961781]; SHMT2 (BioGRID) [PMID 25515538]; SIK2 (BioGRID) [PMID 25515538]; SIPA1L1 (BioGRID) [PMID 22017875, 25515538]; SIPA1L2 (BioGRID) [PMID 25515538]; SKP1 (BIND/IntAct/DIP/BioGRID/HPRD) [PMID 10230406, 10321728, 10644755, 12165731, 14743216, 15070733 and 19 more]; SMG7 (BioGRID) [PMID 25515538]; SON (BioGRID) [PMID 25515538].
FBXW11 interacts with SPANXN3 (IntAct/BioGRID) [PMID 26186194, 28514442, 33961781]; SPATA20 (IntAct/BioGRID) [PMID 28514442, 33961781]; SPINDOC (BioGRID) [PMID 25900982]; SPIRE1 (BioGRID) [PMID 25515538]; SSH1 (BioGRID) [PMID 25515538]; STARD8 (BioGRID) [PMID 33961781]; STIL (IntAct/BioGRID) [PMID 26638075]; STK11IP (BioGRID) [PMID 25515538]; STK3 (BioGRID) [PMID 25332235, 25900982, 33961781]; STK4 (BioGRID) [PMID 25332235, 25515538, 25900982, 33961781]; SUN2 (IntAct/BioGRID) [PMID 19615732, 25332235, 25515538, 25900982, 28514442, 30833792 and 1 more]; SUPT16H (BioGRID) [PMID 25515538]; SUZ12 (IntAct/BioGRID) [PMID 25332235, 25515538, 28514442, 33961781]; SYBU (BioGRID) [PMID 25515538]; SYNCRIP (BioGRID) [PMID 25900982]; TACC1 (IntAct/BioGRID) [PMID 25332235, 25515538, 28514442, 33961781]; TANC1 (BioGRID) [PMID 25332235]; TATDN2 (BioGRID) [PMID 25515538]; TBC1D4 (BioGRID) [PMID 25332235, 25515538]; TBC1D7 (BioGRID) [PMID 30143532]; TFAM (BioGRID) [PMID 25332235]; TFAP4 (IntAct/BioGRID) [PMID 19615732, 24500709, 25332235, 25515538, 25900982, 28514442 and 1 more]; TFE3 (BioGRID) [PMID 36608670]; THRAP3 (BioGRID) [PMID 25515538]; TIAM1 (BioGRID) [PMID 25332235].
FBXW11 interacts with TNF (BioGRID) [PMID 15485837]; TNS2 (BioGRID) [PMID 28675297]; TP53 (BioGRID) [PMID 25515538]; TRAF7 (BioGRID) [PMID 25900982]; TRIM21 (BioGRID) [PMID 16880511]; TRIM32 (BioGRID) [PMID 25515538]; TRIM9 (IntAct/BioGRID) [PMID 25190485, 25332235, 25515538, 25900982, 28514442, 33961781]; TRIOBP (BioGRID) [PMID 25900982]; TRUB2 (IntAct/BioGRID) [PMID 28514442, 33961781]; TSC22D4 (IntAct/BioGRID) [PMID 26186194, 28514442, 33961781]; TSEN34 (BioGRID) [PMID 25515538]; TUBGCP2 (BioGRID) [PMID 33961781]; TUBGCP3 (IntAct/BioGRID) [PMID 19615732, 28514442, 33961781]; TUBGCP4 (IntAct/BioGRID) [PMID 25332235, 28514442, 33961781]; TUBGCP5 (BioGRID) [PMID 33961781]; TUBGCP6 (BioGRID) [PMID 25332235, 33961781]; UBA1 (BioGRID) [PMID 25515538]; UBA52 (HPRD) [PMID 16651270]; UBAP2L (BioGRID) [PMID 25900982]; UBB (HPRD) [PMID 16651270]; UBC (IntAct/HPRD) [PMID 16651270, 17510365]; UBE2D3 (BioGRID) [PMID 20347421]; UBE2G2 (BioGRID) [PMID 25515538]; UBE2R2 (BioGRID) [PMID 25515538, 25900982, 33961781]; UBE4B (BioGRID) [PMID 25332235, 26091241].
FBXW11 interacts with UBL7 (BioGRID) [PMID 25515538]; UBR5 (BioGRID) [PMID 25515538]; UHRF1 (BioGRID) [PMID 26768845]; UPF1 (BioGRID) [PMID 25900982]; USP37 (IntAct/BioGRID) [PMID 19615732, 25332235, 25515538, 25609649, 26299517, 28514442 and 1 more]; USP47 (IntAct/BioGRID) [PMID 19615732, 19966869, 22017875, 25332235, 25515538, 25609649 and 4 more]; USP54 (BioGRID) [PMID 25332235, 25515538]; UTP14A (BioGRID) [PMID 25515538]; VANGL1 (BioGRID) [PMID 25332235]; VAPA (BioGRID) [PMID 25332235]; VCP (BioGRID) [PMID 24248593]; VPS33A (BioGRID) [PMID 25515538]; WARS1 (BioGRID) [PMID 25515538]; WBP1 (IntAct/BioGRID) [PMID 26186194, 28514442, 33961781]; WDR11 (BioGRID) [PMID 25515538]; WDR12 (BioGRID) [PMID 25900982]; WDR36 (BioGRID) [PMID 25515538]; WDR62 (BioGRID) [PMID 25515538]; WDTC1 (BioGRID) [PMID 25515538]; WEE1 (BIND/IntAct/BioGRID/HPRD) [PMID 15070733, 16085715, 22017875, 25241761, 25332235, 25515538 and 2 more]; WIZ (BioGRID) [PMID 25515538]; WWC1 (IntAct/BioGRID) [PMID 24366813, 33961781]; WWTR1 (BioGRID) [PMID 26186194, 33961781]; YAP1 (IntAct/BioGRID) [PMID 21900206, 22017875]; YBX1 (BioGRID) [PMID 25515538].
FBXW11 interacts with YTHDC1 (IntAct/BioGRID) [PMID 28514442, 33961781]; YTHDC2 (BioGRID) [PMID 25515538]; YWHAB (BioGRID) [PMID 25900982]; YWHAE (BioGRID) [PMID 25332235, 25900982]; YWHAG (BioGRID) [PMID 25900982]; YWHAZ (BioGRID) [PMID 25900982]; ZBTB34 (BioGRID) [PMID 33961781]; ZBTB46 (IntAct/BioGRID) [PMID 26186194, 28514442]; ZC3H18 (BioGRID) [PMID 25900982]; ZFR (IntAct/BioGRID) [PMID 25515538, 25900982, 28514442, 33961781]; ZIC2 (BioGRID) [PMID 25515538, 25900982]; ZKSCAN1 (BioGRID) [PMID 25515538]; ZNF281 (BioGRID) [PMID 25515538, 29179460]; ZNF326 (BioGRID) [PMID 25332235, 25900982, 33961781]; ZNF395 (BioGRID) [PMID 25332235, 25515538, 25900982, 26091241, 33961781]; ZNF644 (BioGRID) [PMID 25515538]; ZNF704 (IntAct/BioGRID) [PMID 25332235, 26091241, 28514442, 33961781]; ZRANB1 (IntAct/BioGRID) [PMID 19615732, 33853758, 35944360].
FBXW11 is in a complex with CHUK (CORUM) [PMID 14743216]; CUL1 (IntAct/CORUM) [PMID 10097128, 10230406, 10644755, 14681455, 14743216, 15070733 and 3 more]; IKBKB (CORUM) [PMID 14743216]; IKBKG (CORUM) [PMID 14743216]; IQGAP2 (CORUM) [PMID 14743216]; KPNA2 (CORUM) [PMID 14743216]; LRPPRC (CORUM) [PMID 14743216]; MCC (CORUM) [PMID 14743216]; MTIF2 (CORUM) [PMID 14743216]; NFKB1 (CORUM) [PMID 14743216]; NFKB2 (CORUM) [PMID 14743216]; NFKBIA (CORUM) [PMID 10644755]; NFKBIB (CORUM) [PMID 14743216]; PDCD2 (CORUM) [PMID 14743216]; POLR1A (CORUM) [PMID 14743216]; POLR1B (CORUM) [PMID 14743216]; POLR1D (CORUM) [PMID 14743216]; POLR1E (CORUM) [PMID 14743216]; POLR1G (CORUM) [PMID 14743216]; POLR2H (CORUM) [PMID 14743216]; POLR2L (CORUM) [PMID 14743216]; RASAL2 (CORUM) [PMID 14743216]; RBX1 (IntAct/CORUM) [PMID 10097128, 10230406, 14681455, 15520277, 20498703, 35273593]; REL (CORUM) [PMID 14743216]; RELA (CORUM) [PMID 14743216].
FBXW11 is in a complex with SKP1 (IntAct/CORUM) [PMID 10097128, 10230406, 10644755, 14681455, 14743216, 15070733 and 3 more].